# Enterovirus D protease 2A

Organism: Homo sapiens
Source: Enrichr library Virus-Host PPI P-HIPSTer 2020
Set type: human proteins that interact, or are predicted to interact, with a virus or viral protein
Resource: http://phipster.org/

Genes (15):
YWHAG SUMO2 YWHAQ YWHAH NPM1 YWHAB STAT1 SFN STAT3 GRB2 YWHAE SRC FN1 ARHGEF4 YWHAZ
